# EPHA8

Organism: Homo sapiens
Source: Harmonizome dataset PhosphoSitePlus Substrates of Kinases
Set type: kinase
Association: substrate-kinase associations from low-throughput or high-throughput phosphoproteomics data
Measurement: association by data aggregation

EPH receptor A8. This gene encodes a member of the ephrin receptor subfamily of the protein-tyrosine kinase family. EPH and EPH-related receptors have been implicated in mediating developmental events, particularly in the nervous system. Receptors in the EPH subfamily typically have a single kinase domain and an extracellular region containing a Cys-rich domain and 2 fibronectin type III repeats. The ephrin receptors are divided into 2 groups based on the similarity of their extracellular domain sequences and their affinities for binding ephrin-A and ephrin-B ligands. The protein encoded by this gene functions as a receptor for ephrin A2, A3 and A5 and plays a role in short-range contact-mediated axonal guidance during development of the mammalian nervous system. [provided by RefSeq, Jul 2008] (NCBI Entrez Gene Database, 2046)

Genes (1):
EPHA8

Link: http://www.ncbi.nlm.nih.gov/gene/2046
